PMC8600047-Table4.XLSX-miRNA Down EBV-Subcategory
Homo sapiens, Enrichr library Rummagene signatures

Study: PMC8600047
Set type: gene sets mined from supplementary tables of open-access papers
Resource: https://rummagene.com/

Labelled down (720):
ABCB9, ABCC1, ABHD17C, ABT1, ACAT1, ACER2, ACTA1, ACTG1, ACTN4, ACVR1, ADAM9, ADAMTS6, ADGRL2, ADORA2B, AFF4, AGO1, AGPAT2, AGPAT3, AHSA1, AK4, AK4P3, AKT1, AKT2, ALG3, AMPD2,
ANKRD17, ANKRD46, ANP32A, ANP32CP, APBA2, APBA3, APC, AREL1, ARHGAP19, ARHGAP8, ARID3A, ARID3B, ARL6IP1, ARMCX3, ASCC3, ASPNAT, ATG12, ATMIN, ATP11B, ATP13A2, ATP1A1, ATP2A2, ATP5F1B, ATP5MC3, ATP6V1F,
ATP6V1G1, ATP7B, ATXN2, ATXN2L, AURKB, AZIN2, B3GNT5, BAG6, BAZ1B, BCL2, BCL6, BCOR, BIN3, BIRC6, BMF, BMPR2, BNIP3, BNIP3L, BRWD1, BSDC1, C1GALT1, C1QTNF6, C5, CAB39L, CABYR,
CALU, CAMSAP3, CASC3, CASP3, CCDC32, CCDC83, CCNA2, CCNB2, CCNC, CCND1, CCNG1, CCNJ, CCNT2, CCNYL1, CCNYL2, CCNYL3, CCT6A, CD59, CDC14A, CDC25A, CDC50A, CDC6, CDC7, CDCA7, CDK19,
CDKN1C, CDV3, CEMIP2, CEP55, CFAP298, CFDP1, CHFR, CHPF2, CHTOP, CHUK, CIC, CIZ1, CKB, CNOT1, COG5, COIL, COL3A1, COL4A1, COL4A2, COL5A2, COL8A1, COLEC12, COPA, CORO1A, COX20,
CPEB3, CPEB4, CPED1, CREG1, CRISP2, CRKL, CRX, CRYBG1, CSNK2A1, CSNK2A3, CTC1, CTPS1, CTSA, CUL1, CUL3, CXCL12, DAXX, DBF4, DDAH1, DDHD2, DDX18, DDX6, DECR1, DEDD, DELE1,
DERL1, DHFR, DHFR2, DHX57, DHX9, DIABLO, DICER1, DIDO1, DIXDC1, DKK2, DLAT, DLX1, DNA2, DNMT1, DOCK4, DOCK5, DOLK, DPYSL2, DSC2, DTX4, DUSP1, DVL3, DYNC1H1, DYNC2LI1, DYRK3,
E2F7, ECH1, ECHDC1, EDC3, EDEM3, EDN1, EEF1A1, EEF1A1P5, EFHD2, EIF3C, EIF3CL, EIF4G2, ELL2, EMILIN2, ENO1, ENPP4, ERBIN, ERLIN1, ERO1A, ESPL1, EWSR1, EXOC8, EZH2, FAM171A2, FAM222B,
FAM43A, FAM91A1, FANCG, FANCI, FASN, FBN2, FGFR3, FLNA, FMNL3, FMO4, FNDC3A, FNDC9, FOXO3, FOXP3, FRZB, FXN, FXR1, GAREM2, GART, GATA3, GATM, GCN1, GCSAM, GGA3, GID8,
GJA1, GLMN, GLRX5, GNG5, GNG5B, GOLGA4, GORASP2, GP1BA, GPR161, GRK6, GSK3A, GSK3B, GSS, GTF2I, GTF3C5, H1-2, H2AC18, H2AC19, H2AC4, H2AC8, H2BC13, H2BC18, H3C13, H3C14, H3C15,
HACL2, HADHA, HAND1, HDAC1, HELLS, HERC2, HIPK2, HK1, HMGA2, HMGCR, HNRNPF, HNRNPK, HOXA1, HOXA9, HOXB3, HOXB4, HOXD11, HSP90AA1, HSP90AA4P, HSPA1B, HSPA8, HUWE1, IARS1, IFNG, IGDCC4,
IGF1R, IGF2BP1, IGF2BP3, IGSF1, IL13, IL23R, IL6R, ILKAP, IMPDH1, IMPDH2, INPPL1, INTS1, IP6K3, IQCB1, IRAK1, IRF1, IRS4, ITGA5, ITM2B, ITSN2, JARID2, JPH1, KANK1, KATNBL1, KCTD1,
KCTD14, KCTD21, KIF11, KIF27, KIFBP, KLHDC8B, KLHL22, KMT2C, KMT2D, KRABD5, KRAS, KREMEN1, KXD1, LBR, LCOR, LDHB, LDLR, LEFTY1, LGR4, LIFR, LIMS1, LIN28B, LIN37, LMAN2, LMNA,
LPCAT1, LRIG3, LRRC61, LRRC8D, LRRK2, LSS, LTA4H, LYN, LYSMD1, MAFB, MAGEA1, MAGEA10, MAGEA11, MAGEA12, MAGEA2, MAGEA2B, MAGEA3, MAGEA4, MAGEA6, MAGEA8, MAGEA9, MAGEA9B, MAGEB1, MAGEB2, MAGEB4,
MAGED1, MAP1A, MAP1B, MAPK6, MAPK8, MARCKSL1, MARS2, MBD2, MCM3, MCM3AP, MDH2, MED1, MED12, MED13, MED13L, MEGF9, MEPCE, MET, METTL23, MIB1, MIEF1, MIOS, MMGT1, MMP13, MMP2,
MMP7, MRPS2, MRPS33, MRPS35, MSL3, MT-ATP6, MT-CO1, MT-CO2, MT-CO3, MT-CYB, MT-ND1, MT-ND2, MT-ND4, MT-ND4L, MT-ND5, MTOR, MTUS1, MUC1, MXD1, MYF5, MYLIP, MYO9A, NAA30, NABP2, NACA,
NAF1, NAP1L1, NAPG, NAV3, NCAPD2, NCBP2, NCBP2L, NCOA3, NCOA6, NCSTN, NDC1, NDE1, NDUFS6, NEK6, NEMP1, NF1, NFIA, NFKBIA, NHLRC3, NIPBL, NIPSNAP2, NKAPD1, NME4, NMT1, NOL11,
NOLC1, NOMO1, NOMO2, NOMO3, NOP56, NOTCH1, NOTCH2, NOX4, NPTX1, NR6A1, NRAS, NRDC, NSD1, NSD3, NSF, NSUN2, NUCB2, NUP153, OGA, OGFR, ONECUT2, OPA3, OPRL1, PAN3, PAPSS1,
PARP1, PARP16, PAXBP1, PBX2, PBX3, PCGF3, PCNA, PDCD6IP, PDGFRB, PDXDC1, PDXDC2P, PEF1, PEX11B, PEX14, PEX19, PFDN2, PGRMC1, PHACTR4, PIAS3, PICALM, PIGC, PIK3R1, PINK1, PITHD1, PLA2G4F,
PLAG1, PLEKHA3, PLEKHO1, PLOD2, PM20D2, PNRC2, POLD2, POLR2A, POLR2D, POLR3B, POLR3E, PPARGC1A, PPAT, PPP1CA, PPP1R13B, PPP1R14C, PPP1R15B, PPP2R2A, PPRC1, PRDM1, PRDM4, PRDX2, PRDX4, PRKAA1, PRNP,
PROSER1, PRPF8, PRRC2A, PRSS22, PRUNE2, PSAP, PSMD13, PSMD8, PTEN, PTGFRN, PUS1, QKI, QSER1, RAB14, RAB19, RAB35, RAB40C, RABL2A, RABL2B, RABL6, RACK1, RAD18, RAD9A, RDX, RECQL4,
REPS1, RFC2, RFX7, RHBDF2, RHOV, RIMOC1, RIOK2, RIOK3, RNF144B, RNF149, RNFT1, RPL15, RPL19, RPL21, RPL29, RPL3, RPL31, RPL36A, RPL4, RPS10, RPS15, RPS18, RPS2, RPS24, RPS4X,
RPS6, RPS7, RRAD, RRM1, RRM2, RUNX2, RWDD1, S100A8, S100PBP, SACK1G, SALL3, SAPCD2, SARAF, SDHA, SDR42E1, SEC16A, SEC31A, SEMA4C, SEMA6A, SEMA6D, SERINC3, SERPINE1, SF3A1, SF3B1, SFRP1,
SFXN1, SLC10A7, SLC12A7, SLC16A9, SLC19A3, SLC20A1, SLC25A1, SLC25A3, SLC25A5, SLC35A4, SLC35C1, SLC5A6, SLC6A15, SLC7A6, SLC9A6, SMAD1, SMAD2, SMAD4, SMARCA4, SMARCAD1, SMC3, SMC6, SMCHD1, SMPDL3B, SNRNP200,
SNX17, SNX24, SNX4, SOCS1, SOCS4, SOCS6, SOX2, SPATA13, SPRY2, SPRYD7, SRRM2, STARD13, STAT2, STAT3, STRIP1, STX16, SUOX, SUPT20H, SUPT6H, SURF4, SYMPK, SYNE2, SYT1, TAF15, TAF5,
TAF5L, TBC1D9, TCF25, TCP1, TECR, TEDC2, TENT2, TET1, TEX264, TGFB1, TGFB3, TGFBR1, TGFBR3, THEM6, THOP1, THUMPD1, THYN1, TIAM1, TICAM1, TIMM23, TIMM23B, TLNRD1, TMED5, TMED7, TMED7-TICAM2,
TMEM147, TMEM165, TMSB10, TMTC3, TNF, TNFRSF10A, TNFRSF10B, TNFRSF10C, TNFRSF10D, TNRC6A, TOMM40L, TOPBP1, TPT1, TPT1P8, TRAM2, TRAP1, TRAPPC10, TRIM59, TRPC3, TRRAP, TSC22D2, TSLIG1, TSNAX, TSPAN3, TUBA1B,
TUT1, TXNDC5, TYMS, UBA1, UBB, UBE2C, UBR3, UHRF1, UQCRFS1, UQCRFS1P1, USP10, USP21, USP24, USP38, USP47, UTP15, UTP25, UVRAG, VCF1, VCL, VDAC1, VPS41, VPS54, WASL, WDR6,
WDR62, WDR74, WNT1, XPO1, YDJC, YIPF3, YLPM1, ZBTB4, ZBTB5, ZFYVE16, ZMYM3, ZNF124, ZNF136, ZNF275, ZNF318, ZNF367, ZNF566, ZNF618, ZNF670, ZNRD2
